Organism: Homo sapiens
Source: Probes & Drugs

Targets (9):
- NFO: biochemical pActivity 4.95
- POLB (DNA polymerase beta): biochemical pActivity 4.85
- BLM (BLM RecQ like helicase): biochemical pActivity 8.7
- MAPT (microtubule associated protein tau): biochemical pActivity 4.55
- RECQL (RecQ like helicase): biochemical pActivity 4.8
- ALDH1A1 (aldehyde dehydrogenase 1 family member A1): biochemical pActivity 4.65
- TDP1 (tyrosyl-DNA phosphodiesterase 1): biochemical pActivity 5.15
- KDM4E (lysine demethylase 4E): biochemical pActivity 4.5
- APEX1 (apurinic/apyrimidinic endodeoxyribonuclease 1): biochemical pActivity 5.65

Compound: Ceftriaxone sodium
